Organism: Homo sapiens
Source: DSigDB
Evidence: kinase inhibitor profiling, Kinome Scan panel

Targets (10):
- CDK11A (cyclin dependent kinase 11A): Kd 390.0 nM
- CDK13 (cyclin dependent kinase 13): Kd 800.0 nM
- CDK11B (cyclin dependent kinase 11B): Kd 420.0 nM
- CDK16 (cyclin dependent kinase 16): Kd 890.0 nM
- CDK7 (cyclin dependent kinase 7): Kd 680.0 nM
- MAPK7 (mitogen-activated protein kinase 7): Kd 620.0 nM
- IKBKB (inhibitor of nuclear factor kappa B kinase subunit beta): Kd 130.0 nM
- MAP3K19 (mitogen-activated protein kinase kinase kinase 19): Kd 260.0 nM
- ERN1 (endoplasmic reticulum to nucleus signaling 1): Kd 1000.0 nM
- MYLK4 (myosin light chain kinase family member 4): Kd 700.0 nM

Compound: BMS-345541
